# TG(18:2(9Z,12Z)/20:3n6/22:5(4Z,7Z,10Z,13Z,16Z))

Organism: Homo sapiens
Source: Harmonizome dataset HMDB Metabolites of Enzymes
Set type: metabolite
Association: protein-metabolite associations by manual literature curation
Measurement: association by literature curation

Genes (34):
- APOA1 (apolipoprotein A1)
- APOA4 (apolipoprotein A4)
- APOA5 (apolipoprotein A5)
- APOB (apolipoprotein B)
- APOC3 (apolipoprotein C3)
- APOE (apolipoprotein E)
- CD36 (CD36 molecule (CD36 blood group))
- CEL (carboxyl ester lipase)
- CES1 (carboxylesterase 1)
- CETP (cholesteryl ester transfer protein)
- CPT1A (carnitine palmitoyltransferase 1A)
- CPT1B (carnitine palmitoyltransferase 1B)
- CPT2 (carnitine palmitoyltransferase 2)
- DGAT1 (diacylglycerol O-acyltransferase 1)
- DGAT2 (diacylglycerol O-acyltransferase 2)
- LIPA (lipase A, lysosomal acid type)
- LIPC (lipase C, hepatic type)
- LIPE (lipase E, hormone sensitive type)
- LIPF (lipase F, gastric type)
- LIPG (lipase G, endothelial type)
- LPL (lipoprotein lipase)
- MGLL (monoglyceride lipase)
- MOGAT1 (monoacylglycerol O-acyltransferase 1)
- MOGAT2 (monoacylglycerol O-acyltransferase 2)
- MOGAT3 (monoacylglycerol O-acyltransferase 3)
- MTTP (microsomal triglyceride transfer protein)
- P4HB (prolyl 4-hydroxylase subunit beta)
- PLB1 (phospholipase B1)
- PNLIP (pancreatic lipase)
- PNLIPRP1 (pancreatic lipase related protein 1)
- PNLIPRP2 (pancreatic lipase related protein 2 (gene/pseudogene))
- PNPLA3 (patatin like domain 3, 1-acylglycerol-3-phosphate O-acyltransferase)
- PNPLA4 (patatin like domain 4, phospholipase and triacylglycerol lipase)
- SLC27A1 (solute carrier family 27 member 1)

Link: http://www.hmdb.ca/metabolites/HMDB52673
